Signature: Breast_Ma02_85genes_IDCvDCIS_up
Species: Homo sapiens
Database: GeneSigDB
Description: Table 7 The 85 genes with increased gene expression in IDC relative to DCIS breast cancer
Tissue: Breast
Study organism: Human
Platform: Custom cDNA Array
Source paper: PMID 12714683, Table71

Genes (82):
SCAF11 NPLOC4 ACTL6A BIRC5 PRC1 RAD51 PDAP1 PBK TMEM106C UBE2N ABHD2 RUMY2 IGFL3 MELK CDC25C CDCA4 RTN4 METTL2A PSMD12 MYLK DAXX LDLRAD4 ASXL1 DTYMK HJURP
FBXO45 RUSC1 RECQL4 CDKN3 ZNF37A AC013759.1 PSMD11 KIF11 BUB1 SUSD6 RRM2 NUDCD1 CDCA8 ESRP1 TACC3 ESPL1 IDH2 CHORDC1 NFATC4 LMNB2 CCNA2 CENPA SENP6 NUSAP1 COL15A1
CENPF MICOS10 RACGAP1 RMND5A CKS2 CEP55 NEK2 ELOC CDCA3 AURKA CKS1B TOP2A AEBP1 CYCS PLK1 CXCL14 INSIG1 MYC SDC2 DCAF6 NCAPD3 SYNCRIP UBE2C PKLR S100A10
ASCL1 INTS8 IPPK ARPC5 ATAD2 SDK2 ANLN
